Organism: Rattus norvegicus
Source: Gene Ontology annotations
Aspect: biological process
Evidence codes: ISO sequence orthology

Genes annotated directly (1):
- Abcc5 (ATP binding cassette subfamily C member 5): involved in, ISO

Further genes annotated to more specific terms (41):
Abcc4 Abcc6 Adcy10 Ankh Calhm1 Calhm2 Calhm3 Calhm6 Cd47 Gja1 Gjb1 Lrrc8a Lrrc8b Lrrc8c Lrrc8e P2rx7 Panx1 Psd Shoc2 Slc17a9 Slc19a1 Slc25a17 Slc25a23 Slc25a24 Slc25a25
Slc25a31 Slc25a4 Slc25a41 Slc25a42 Slc25a47 Slc25a5 Slc25a51 Slc25a51l1 Slc25a52 Slc25a54 Slc25a5l1 Slc35b1 Slc35b2 Slc35b3 Slc46a2 Trpv4

GO term: purine nucleotide transport
The directed movement of a purine nucleotide, any compound consisting of a purine nucleoside esterified with (ortho)phosphate, into, out of or within a cell.
Identifier: GO:0015865
Parent terms: is a nucleotide transport
Child terms with annotated genes: guanine nucleotide transport (11); purine ribonucleotide transport (37); adenine nucleotide transport (40)
